syntaxin-3 binding
Canis lupus familiaris, Gene Ontology annotations

Binding to a syntaxin-3 SNAP receptor.

Identifier: GO:0030348
Parent terms: is a syntaxin binding
Aspect: molecular function
Evidence codes: IBA biological aspect of ancestor; ISS sequence or structural similarity

Genes annotated directly (1):
- STXBP2 (syntaxin binding protein 2): enables, IBA; ISS
